protein import into peroxisome matrix, docking
Saccharomyces cerevisiae S288C, Gene Ontology annotations

The process in which a complex formed of a peroxisome targeting sequence (PTS) receptor bound to a PTS-bearing protein docks with translocation machinery in the peroxisomal membrane.

Identifier: GO:0016560
Synonyms: peroxisome matrix protein import, docking; protein docking during peroxisome matrix protein import; protein docking during protein import into peroxisome matrix; protein docking during protein transport into peroxisome matrix; protein transport into peroxisome matrix, docking
Parent terms: is a intracellular protein localization; part of protein import into peroxisome matrix
Aspect: biological process
Evidence codes: IBA biological aspect of ancestor; IDA direct assay; IEA electronic annotation; IGI genetic interaction; IMP mutant phenotype; IPI physical interaction; NAS non-traceable author statement

Genes annotated directly (7):
- PEX39 (peroxin PEX39): involved in, IMP PMID:40739340
- PEX17 (Pex17p): involved in, NAS PMID:12667447; IPI with PEX14 PMID:16679311
- PEX5 (Pex5p): involved in, IPI with PEX13 PMID:12595255; IMP PMID:16849337; IPI with PEX14 PMID:16849337; IBA
- PEX9 (Pex9p): involved in, IBA
- PEX14 (Pex14p): involved in, NAS PMID:12667447; IMP PMID:16107331; IPI with PEX7 PMID:16107331; IPI with PEX5 PMID:16107331; 9 more
- PEX13 (peroxin PEX13): involved in, IGI with PEX7 PMID:10087260; IPI with PEX7 PMID:10087260; IPI with PEX14 PMID:10087260; IPI with PEX5 PMID:12595255; 7 more
- PEX7 (Pex7p): involved in, IPI with PEX13 PMID:10087260; IPI with PEX14 PMID:9094717

Complexes and other annotated entities (1):
- Peroxisomal PEX13-PEX14-PEX17 docking complex: involved in, NAS PMID:12667447
